Organism: Homo sapiens
Source: Orphanet rare diseases and associated genes

Associated genes (1):
- SYNE1 (spectrin repeat containing nuclear envelope protein 1): disease-causing germline mutation(s), PMID:17159980

Disease: Autosomal recessive ataxia, Beauce type
A rare disorder characterised by a slowly progressive pure cerebellar ataxia associated with dysarthria. It has been described in 53 individuals from 26 families of Canadian origin. The mode of transmission is autosomal recessive. Positional cloning has led to the identification of several  gene mutations.
Identifier: ORPHA:88644
Parent terms: is a Autosomal recessive cerebellar ataxia; is a Rare syndromic intellectual disability without multiple congenital anomalies/dysmorphic syndrome
